# 2,3-bisphosphoglycerate-dependent phosphoglycerate mutase activity (GO:0046538)

Organism: Homo sapiens
Source: miEAA, GO Annotations indirect mature

microRNAs (78):
hsa-miR-3689a-3p hsa-miR-6742-3p hsa-miR-3944-5p hsa-miR-6743-5p hsa-miR-324-5p hsa-miR-939-3p hsa-miR-143-5p hsa-miR-6873-5p hsa-miR-4728-5p hsa-miR-4441 hsa-miR-6783-3p hsa-miR-193b-3p hsa-miR-4756-5p hsa-miR-1207-5p hsa-miR-6801-5p hsa-miR-30b-3p hsa-miR-657 hsa-miR-3126-5p hsa-miR-4302 hsa-miR-1273h-5p hsa-miR-483-5p hsa-miR-6721-5p hsa-miR-6733-3p hsa-miR-4268 hsa-miR-4645-3p
hsa-miR-4700-5p hsa-miR-3689b-3p hsa-miR-7845-5p hsa-miR-4763-3p hsa-miR-4448 hsa-miR-3907 hsa-miR-331-3p hsa-miR-186-5p hsa-miR-423-5p hsa-miR-4667-5p hsa-miR-3689c hsa-miR-542-3p hsa-miR-93-5p hsa-miR-6852-5p hsa-miR-486-3p hsa-miR-4697-3p hsa-miR-6804-5p hsa-miR-96-5p hsa-miR-1343-3p hsa-miR-6883-5p hsa-miR-615-3p hsa-miR-6810-5p hsa-miR-4270 hsa-miR-6875-5p hsa-miR-6778-5p
hsa-miR-7112-5p hsa-miR-3665 hsa-miR-144-3p hsa-miR-3184-5p hsa-miR-4688 hsa-miR-6779-5p hsa-miR-181d-5p hsa-miR-1233-5p hsa-miR-17-5p hsa-miR-92b-3p hsa-miR-484 hsa-miR-6754-5p hsa-miR-589-5p hsa-miR-4504 hsa-miR-196a-5p hsa-miR-4652-5p hsa-miR-149-3p hsa-miR-1321 hsa-miR-7106-5p hsa-miR-3144-5p hsa-miR-6780a-5p hsa-miR-3191-3p hsa-miR-2467-3p hsa-miR-6799-5p hsa-miR-6772-3p
hsa-miR-4739 hsa-miR-6785-5p hsa-miR-8089
